Organism: Xenopus laevis
Source: Alliance of Genome Resources disease annotations
Evidence codes: IEA electronic annotation

Associated genes (2):
- mpc1.L: implicated via orthology, IEA based on MPC1 (Hsa)
- mpc1.S: implicated via orthology, IEA based on MPC1 (Hsa)

Disease: mitochondrial pyruvate carrier deficiency
A mitochondrial metabolism disease that is characterized by delayed psychomotor development and lactic acidosis with a normal lactate/pyruvate ratio resulting from impaired mitochondrial pyruvate oxidation and has material basis in homozygous mutation in the BRP44L gene on chromosome 6q27.
Identifier: DOID:0080363
Synonyms: MPC1-RELATED CONDITION; MPYCD
Parent terms: is a autosomal recessive disease; is a lactic acidosis; is a mitochondrial metabolism disease; is a Pyruvate Metabolism, Inborn Errors; is a Psychomotor Disorders
